Organism: Rattus norvegicus
Source: miEAA, GO Annotations indirect mature

microRNAs (7):
rno-let-7d-5p, rno-miR-1-3p, rno-miR-15b-5p, rno-miR-16-5p, rno-miR-26b-5p, rno-miR-322-5p, rno-miR-34a-5p

microRNA set: response to corticosterone (GO:0051412)
